Organism: Homo sapiens
Source: Harmonizome dataset CCLE Cell Line Gene Expression Profiles
Set type: cell line
Association: gene-cell line associations by differential expression of gene across cell lines
Measurement: gene expression by microarray

High expression (619):
ZFP42, POU2AF2, TRPM5, MTMR2, TAS2R8, COL27A1, KCNIP4, LOC100129361, TERB1, TNFRSF25, PCDHB8, PARD3B, TAS2R10, TAS2R38, DMRT2, DNAH14, MAPKAPK5, PP12719, KCNJ11, ASCC3, RIC8B, COA4, RHOU, SEC14L1, WDR12,
ATF7IP, ZNF695, ARHGAP20, FAM43B, KCNQ4, NOL9, DDIAS, BMX, PACRGL, CERS6, SRSF8, ORMDL1, LOC728485, LRRN2, KCNH3, GAL, AVIL, NUDCD1, YBX3, ATL2, RBM38, MSTN, PVR, KCNH1, SLIT2-IT1,
GNG13, HOXC5, PDCL2, CBLN2, NRXN3, KLHL11, FOXI1, RAD21, NOC2L, PHF14, ATXN7L3B, TEAD2, ASNSD1, RBFA, SSBP1, MALT1, PCDHB5, STYK1, ASCL2, FMC1, USP46, PALS2, GPHB5, NEU3, EIF2B4,
SLC41A1, MAIP1, ALX3, DKC1, GNAT3, OLIG2, KCNT1, CPB1, UVRAG, NSFL1C, C1orf159, RASSF6, DCLRE1A, GLYR1, PRKRA, DENND11, ZNF614, BOLL, RAB6A, MRPL42, DGKI, ZNF233, POU6F2, TRIM58, PSMA7,
ZNF146, ERVMER34-1, PLPPR1, DNMT3A, PUSL1, RTL9, SNHG9, PMS1, POU2F3, ACRV1, IRAG2, PRPF31, GALNT13, ASTN2, GID8, TAF2, UCKL1, ZGPAT, PATE2, ZNF234, PCDHB11, IGSF21, ZNF235, DUSP19, TANC2,
MAPK8, GLT1D1, PDCD2L, MRPS33, TXNL4A, PGAM5, EMILIN3, UBTF, DHX9, JRKL, UCHL5, COXFA4, KCNK7, PHF20L1, KAT2A, PPP2CB, PCDHB18P, DSCC1, ADD2, CYYR1, MRPL32, BCL2, ZC2HC1C, SETMAR, PELI2,
TMEM177, CWC15, KHK, ATXN7L3, CHAD, NADK, AARSD1, PCDHB4, AHSA1, NUP160, ZNF257, PAX1, C2CD3, PPP5C, TMEM126A, ZNF223, DOP1B, ZNF74, SLIT2, RGS2, ARMCX5-GPRASP2, MSH2, ANKRD26P3, TIMM9, SIX2,
SLCO1A2, GTF3C2, B3GALT1, TMEM132D, OVOL3, RAB4A, EMSY, ZNF568, AURKAIP1, ZNF576, PSME4, B3GALT2, TAF4, CDC27, SLC25A39, SMYD2, H1-4, GSR, ZNF227, MTSS1, PRMT1, DCUN1D5, ZNF570, PRDM13, UQCC6,
ZNF225, CPTP, VWDE, ZNF180, RAC3, DHODH, KLHL29, CHN2, PLCB2, CHRDL1, FECH, GPR88, IGHV3-72, NRK, CALM3, DLST, DPY30, LSAMP-AS1, DNAAF5, TYW2, SOCS7, THUMPD2, UTP23, NOP58, TCAM1P,
YLPM1, VTI1B, KBTBD2, SQLE, PAGR1, PAPOLA, CHORDC1, UMPS, GTF2E2, WRAP73, SLC30A3, DTNB, MICAL2, RO60, ABCC8, VPS25, C1orf115, RFX4, WDR89, LOC150051, SLITRK3, NDUFAF4, TFAM, RTRAF, CCDC150,
ESPN, TRMU, MAP2K5, PSMB3, FGF12, DHX34, ACAP3, MTX2, SNRPD2, EPHB3, MGC2889, COL28A1, NSF, HNRNPLL, HES2, MTNR1A, CCDC43, RP9, APOBEC1, KCNB2, SF3B1, NETO2, STAU2, ZNF428, GEMIN6,
VBP1, HEPACAM2, KIF26B, ZNF229, CES3, CHRM3, PROX1, TEDC2, UBE2QL1, HIKESHI, LOC100631378, POLR3K, LOC285847, RC3H2, TAS2R50, MRPL13, FGGY, TSN, CST13P, LZIC, UBXN2A, NARS2, TBX3, KCNJ3, CCDC146,
LINC02381, MAML2, LOC100505474, GLRX5, CCDC17, DMRT3, CDH4, DLL1, TSLIG3A, MRPL20, SRPK1, FAM90A1, C8orf82, SF3B6, CHODL, ANKRD49, PSMA3, MRTFB, LATS1, NDUFA3, KLK13, ZNF496, EPHA6, APOF, TESMIN,
SLC2A4RG, CELF1, COX6C, INTS4, PAAF1, PVT1, CPSF2, LYAR, EBAG9, TOX3, MYOZ3, FUS, PINX1, PCDHB14, RCHY1, CYP8B1, CHRNA9, C8orf76, EIF3H, TXNL1, ZNF572, CHAT, DERL1, NFXL1, ZNF512B,
CDK12, SELENOI, PPP2R1A, MRPL21, DANCR, ENY2, MTG2, DCAF16, NDUFB9, ATAD2, PDCD5, TUBG1, ZNF670, RGS13, FAM117B, MED30, AMT, CDK14, KCNH7, HEBP1, RICTOR, PTP4A3, MARVELD3, DDX24, EEF1E1,
MRPL45, ZIC3, PCDHA9, PWAR5, ZNF320, LARP4, MEGF9, ZNF610, PCDH20, KAT2B, TMEM108, MTIF2, ARHGEF19, MAGEC3, SPMIP5, PSD2, DIXDC1, PTCHD1, NEIL2, GLRX2, ANAPC11, GPR63, AFMID, DCAF4, DARS2,
FBXW7, DHX33, IL13RA1, MRPS26, ZNF615, MARS2, AGO2, PIP4K2B, MRPL48, ZNF480, CAD, TRAV26-2, ZCCHC12, FAM201A, MRPS34, AAMP, MRPL51, ADRB1, LNP1, ANAPC15, C15orf61, DVL1, DNAJC11, ZNF155, RALYL,
FAR2, ZNF239, LOC100506497, NIFK, EYA1, CCDC82, AMMECR1, ZNF567, RCC1, ZNF75A, UBE2J2, NME1, PLAAT1, SLC5A12, ZHX1, MRPL37, ZNF829, MED28, SPATA17, H4C3, RABEPK, SLC13A1, VASH2, MED17, UBL4A,
IFT46, CEP295, FAM171A2, LSM14B, TMEM126B, ANKRD39, CGREF1, RPAIN, NUDT1, PLEKHA3, TEX26-AS1, RNF121, CPLANE2, ZNF222, TENM4, FGF13, LOC100379224, NUP35, EIF3B, COA7, SIAH1, LIPT1, STRA13, EFTUD2, FSCB,
SMCO4, DDX18, USP47, EOLA2, GGA2, FAM8A1, NWD2, GALNT18, MAF, RNF212, UBE3D, TIGD7, MGC45800, ZNF853, POLR2I, FAT3, SNRPF, FLJ32955, PLCG2, TRAV24, CCT2, UBE3A, SIK1, WNT1, AATF,
PLEKHJ1, PSMA1, MIR9-1HG, MED6, LIG3, L2HGDH, OLIG1, ZNF677, CD46, KHDRBS3, ZNF850, ADH6, PLCL1, GNB1, SLIRP, PF4V1, KRTAP3-3, GUCA1A, CLASRP, TRMT5, MED1, RGMA, KLK12, PNO1, MTHFD1,
CYB5A, ALKBH2, FHL5, EPOP, FASTKD2, ZSCAN23, SLC16A10, FCHSD2, HNRNPA0, MOXD1, MEIOC, CNOT7, GLIPR1L1, ZC3H15, HSD11B2, RPRM, MTMR7, BRCC3, IWS1, LOC100506469, POLR3B, RASL11B, SLC25A19, NOP56, COLQ,
CDV3, ADGRL3, NMU, ZNF678, LOC340074, MKS1, EPHA7, AQP4, TUBA8, CLNS1A, PRR19, LOC151121, ZNF669, TDH, FAM184B, C10orf95, EXOSC6, ZNF571, DMRT1, DPM2, ABRA, TREX2, MRPS12, TMEM185B, MRM3,
UBE2D4, GTSE1-DT, METTL21A, PANK4, LSM7, ADCK2, FBL, SKP2, ZSCAN12P1, DHX15, LINC03122, PIK3C2B, SDCCAG8, CWC22, MT1G, NPY, COQ6, ANKRD17, TRIM54, ALG8, KRTCAP3, ZNF607, SAE1, FAM234B, MRE11,
GTF3C3, GET4, GLUL, NDUFS5, PIGN, LAGE3, SZRD1, RELCH, PCCB, FOXE3, BCS1L, PREB, ST6GALNAC5, MN1, LPGAT1, PPP4R3A, SEPTIN2, NAA25, PMFBP1

Low expression (252):
RIT1, CCDC14, FDXR, MAN1A2, RHBDD2, SAP30L, SHISA5, DVL3, RAB3GAP1, NPDC1, PIGA, SLU7, CD99P1, HBP1, ARL6IP5, ADAR, CCSER2, LINC00313, ADAMTSL4, NCSTN, TAF1B, ALG2, SUN2, IFT80, GORAB,
PPIP5K1, EXOC3, MVB12A, UBLCP1, GPR108, IFNE, DYNC2I1, HPCAL1, SETX, MED7, ABCA8, HSPA1B, DPP8, ERF, NXN, DNAJB12, NT5C2, DECR1, RPL28, ABTB1, TLNRD1, HEMK1, TNIP1, ZNF584, ERAP1,
NIT1, KIAA0087, IDNK, GNAS, SLC35A3, ANKRA2, EOGT, CRTAP, RNF111, TMF1, TOR1B, DARS1, HPN, SCYL3, NACC2, TLN1, LPIN1, SHOC2, ATP6V1H, AP4E1, DNAJB14, LMO1, CALY, HCAR1, SEC11A,
VCL, ZBTB21, RBM23, NMBR, PGRMC2, DPH3, TECPR2, PPP1R12C, NPC1, TXLNB, LOC145694, TMEM67, BBS7, ADH7, WIPI1, MAP1S, GARIN3, RNF20, WHAMM, ATXN7, LRRC8A, NUP214, CTBS, TMOD3, ZFPM1,
OR3A3, PI4K2A, PJA2, KPNA4, THAP5, CLTA, SLC2A4, TMEM250, RNF213, CELF6, LMBR1, ZNF784, CHPF, GPR107, PRKX, ATOSA, SIAE, PRAM1, TRIOBP, CHMP5, ZNF628, RRAS, METTL25B, SLC25A44, PIAS3,
ZNF366, COL26A1, TEP1, CFAP299, PLB1, TUBGCP2, PPP2R5C, PPIB, TMEM272, ZBTB4, GLRA1, SGCG, LY6E, LOC100506557, LOC389906, ACSF3, COMP, DNAH17, ANXA2P3, JOSD2, SIN3A, LAMP2, TMED7, SLC71A2, TMPRSS12,
ZNF805, TREX1, CCDC32, MICA, FAF2, DDIT4, PDIA6, SECISBP2L, IGFBP1, SIDT2, METTL18, KREMEN2, MARCHF6, MAN2C1, NEBL, WARS1, MFSD1, GPR180, BCAP29, ADAM30, SEC16A, KIAA0319L, AKAP11, SPATA7, BRD3OS,
CCM2, CD99, PRDX5, CPD, SPINT3, OSER1, PIGB, KRT34, ANXA2P1, ARHGAP15, TRIM56, BBS12, BBOF1, TBL1X, LRFN3, AGPAT3, CCNK, DNAJB9, PDIA3, HERC4, SEC61G, PDCD4, RABGEF1, ASB6, JADE2,
FRY-AS1, KHNYN, NFE2L2, JOSD1, IFT88, ZNF217, OTULIN, TFDP2, IL10RB, UIMC1, ATXN7L1, IL26, GALNT10, DNAJC17, GRAP, RAB27A, RUFY1, PSCA, TMEM60, TRAV20, OGA, ESYT2, PACSIN2, LOC100272217, WBP1L,
TOM1, B2M, ACSS2, MASTL, BTRC, TSPAN17, ZNF622, KIAA0513, HMGXB3, WWC3, PPP2R5B, HERPUD1, MGAT1, KCTD4, CTSF, CHRNG, TRIP10, SAR1A, LYSMD3, NHEJ1, DDX4, FAM185A, DAW1, SCRT1, ITPRIP,
MFAP3, RAB2A

Set: NCIH211
Human small cell lung cancer cell line. (BRENDA Tissue and Enzyme Source Ontology, BTO_0004427)
